Organism: Homo sapiens
Source: RegNetwork

Targets (11):
- BMI1 (BMI1 proto-oncogene, polycomb ring finger)
- CDKN1A (cyclin dependent kinase inhibitor 1A)
- EEF1G (eukaryotic translation elongation factor 1 gamma)
- HAP1 (huntingtin associated protein 1)
- KAT5 (lysine acetyltransferase 5)
- KAT7 (lysine acetyltransferase 7)
- MLLT1 (MLLT1 super elongation complex subunit)
- MLLT3 (MLLT3 super elongation complex subunit)
- RING1 (ring finger protein 1)
- SETDB1 (SET domain bifurcated histone lysine methyltransferase 1)
- UNC119 (unc-119 lipid binding chaperone)

Regulator: CBX8 (chromobox 8)
